ATP biosynthetic process (GO:0006754)
Caenorhabditis elegans, WormEnrichr library GO Biological Process AutoRIF

Set type: genes linked to the term through PubMed papers that mention both

Genes (28):
aak-2, age-1, ced-3, ced-7, ced-9, clk-1, daf-16, daf-2, dpy-27, dyn-1, igdb-2, isp-1, lgg-1, mai-1, mai-2, pdk-1, pgp-1, pgp-12, pgp-13, pgp-4, sir-2.1, skn-1, smc-4, sod-2, sod-5,
ttr-11, unc-22, wht-6
